GO term: arsenite transport
Species: Arabidopsis thaliana
Database: Gene Ontology annotations
Description: The directed movement of arsenite into, out of or within a cell, or between cells, by means of some agent such as a transporter or pore.
Identifier: GO:0015700
Parent terms: is a transport
Child terms with annotated genes: arsenate ion transmembrane transport (3)
Aspect: biological process
Evidence codes: IDA direct assay

Genes annotated directly (5):
- ABCC1 (multidrug resistance-associated protein 1): acts upstream of or within, IDA PMID:21078981
- CAD1: acts upstream of or within, IDA PMID:21078981
- NIP1;2 (NOD26-like intrinsic protein 1;2): acts upstream of or within, IDA PMID:19029297
- NLM1 (NOD26-like major intrinsic protein 1): acts upstream of or within, IDA PMID:19029297
- NIP5;1 (NOD26-like intrinsic protein 5;1): acts upstream of or within, IDA PMID:19029297

Further genes annotated to more specific terms (3):
- PHT1;1 (phosphate transporter 1;1)
- PHT1;7 (phosphate transporter 1;7)
- PHT1;9 (phosphate transporter 1;9)
